alpha-actinin binding
Rattus norvegicus, Gene Ontology annotations

Binding to alpha-actinin, one of a family of proteins that cross-link F-actin as antiparallel homodimers. Alpha-actinin has a molecular mass of 93-103 KDa; at the N-terminus there are two calponin homology domains, at the C-terminus there are two EF-hands. These two domains are connected by the rod domain. This domain is formed by triple-helical spectrin repeats.

Identifier: GO:0051393
Parent terms: is a actinin binding
Child terms with annotated genes: muscle alpha-actinin binding (13)
Aspect: molecular function
Evidence codes: IDA direct assay; IEA electronic annotation; IPI physical interaction; ISO sequence orthology; ISS sequence or structural similarity

Genes annotated directly (6):
- Itgb1 (integrin subunit beta 1): enables, IDA PMID:16935300
- Pdlim4 (PDZ and LIM domain 4): enables, IPI with Actn1 PMID:14729062; IPI with UniProtKB:D3ZCV0 PMID:15456832; ISO
- Cacna1c (calcium voltage-gated channel subunit alpha1 C): enables, ISS (occurs in heart); ISO
- Pdlim2 (PDZ and LIM domain 2): enables, IPI with Actn4 PMID:15505042; IPI with Actn1 PMID:15505042
- Nphs1 (NPHS1 adhesion molecule, nephrin): enables, IPI with Actn4 PMID:15331416
- Adora2a (adenosine A2a receptor): enables, IDA PMID:12837758

Genes annotated directly: enables, ISO (10):
- Xirp2 (xin actin-binding repeat containing 2)
- Pparg (peroxisome proliferator-activated receptor gamma)
- Synpo2 (synaptopodin 2)
- Lrrc10 (leucine-rich repeat-containing 10)
- Magi1 (membrane associated guanylate kinase, WW and PDZ domain containing 1)
- Kcnn2 (potassium calcium-activated channel subfamily N member 2)
- Ptprt (protein tyrosine phosphatase, receptor type, T)
- Myot (myotilin)
- Cacna1d (calcium voltage-gated channel subunit alpha1 D)
- Alms1 (ALMS1, centrosome and basal body associated protein)

Genes annotated directly: enables, IEA; ISO (4):
- Kcna5 (potassium voltage-gated channel subfamily A member 5)
- Dag1 (dystroglycan 1)
- Rara (retinoic acid receptor, alpha)
- Pkd2l1 (polycystin 2 like 1, transient receptor potential cation channel)

Further genes annotated to more specific terms (9):
Nrap, Pdlim3, Prickle4, Ttn, Pdlim1, Mypn, Ldb3, Pdlim5, Pdlim7
